ATP-dependent activity, acting on RNA
Mus musculus, Gene Ontology annotations

Catalysis of the reaction: ATP + H2O = ADP + phosphate; this reaction requires the presence of RNA, and it drives another reaction.

Identifier: GO:0008186
Synonyms: ATPase activity, acting on RNA; ATPase, acting on RNA; RNA-dependent adenosinetriphosphatase activity; RNA-dependent ATPase activity
Parent terms: is a ATP-dependent activity
Child terms with annotated genes: RNA helicase activity (73); DNA/RNA helicase activity (7)
Aspect: molecular function
Evidence codes: IEA electronic annotation; ISO sequence orthology; ISS sequence or structural similarity

Genes annotated directly (7):
- Ddx11 (DEAD/H box helicase 11): enables, ISS; ISO
- Ddx39b (DEAD box helicase 39b): enables, IEA; ISO
- Dhx16 (DEAH-box helicase 16): enables, IEA
- Dhx38 (DEAH-box helicase 38): enables, IEA
- Dhx8 (DEAH-box helicase 8): enables, IEA
- Ighmbp2 (immunoglobulin mu DNA binding protein 2): enables, ISS; ISO
- Ythdc2 (YTH domain containing 2): enables, IEA; ISO

Further genes annotated to more specific terms (70):
- Snrnp200 (small nuclear ribonucleoprotein 200 (U5))
- Ddx47 (DEAD box helicase 47)
- Ddx3y (DEAD box helicase 3, Y-linked)
- Ddx59 (DEAD box helicase 59)
- Ifih1 (interferon induced with helicase C domain 1)
- Ddx52 (DExD box helicase 52)
- Dhx36 (DEAH-box helicase 36)
- Mtrex (Mtr4 exosome RNA helicase)
- Ddx55 (DEAD box helicase 55)
- Eif4a2 (eukaryotic translation initiation factor 4A2)
- Rigi (RNA sensor RIG-I)
- Ddx39a (DEAD box helicase 39a)
- Ddx20 (DEAD box helicase 20)
- Ddx1 (DEAD box helicase 1)
- Ddx51 (DEAD box helicase 51)
- Rad54l2 (RAD54 like 2 (S. cerevisiae))
- Dhx35 (DEAH-box helicase 35)
- Ddx6 (DEAD-box helicase 6)
- Eif4a1 (eukaryotic translation initiation factor 4A1)
- Fancm (Fanconi anemia, complementation group M)
- Ddx19a (DEAD box helicase 19a)
- Ddx24 (DEAD box helicase 24)
- Ddx54 (DEAD box helicase 54)
- Dhx15 (DEAH-box helicase 15)
- Setx (senataxin)
- Eif4a3l1 (eukaryotic translation initiation factor 4A3 like 1)
- Aqr (aquarius)
- Dhx58 (DExH-box helicase 58)
- Upf1 (UPF1 RNA helicase and ATPase)
- D1Pas1 (DNA segment, Chr 1, Pasteur Institute 1)
- Ddx31 (DEAD/H box helicase 31)
- Dhx30 (DExH-box helicase 30)
- Ddx4 (DEAD box helicase 4)
- Dhx33 (DEAH-box helicase 33)
- Dhx34 (DExH-box helicase 34)
- Supv3l1 (suppressor of var1, 3-like 1 (S. cerevisiae))
- Dhx57 (DExH-box helicase 57)
- Ddx42 (DEAD box helicase 42)
- Tdrd12 (tudor domain containing 12)
- Eif4a3l2 (eukaryotic translation initiation factor 4A3 like 2)
- Dhx29 (DExH-box helicase 29)
- Ddx56 (DEAD box helicase 56)
- Eif4a3 (eukaryotic translation initiation factor 4A3)
- Ddx10 (DEAD box helicase 10)
- Ddx41 (DEAD box helicase 41)
- Mov10l1 (Mov10 like RISC complex RNA helicase 1)
- Mov10 (Mov10 RISC complex RNA helicase)
- Ddx18 (DEAD box helicase 18)
- Ddx43 (DEAD box helicase 43)
- Dhx40 (DEAH-box helicase 40)
- Dhx32 (DEAH-box helicase 32 (putative))
- Skic2 (SKI2 subunit of superkiller complex)
- Ddx19b (DEAD box helicase 19b)
- Ddx3x (DEAD box helicase 3, X-linked)
- Helz2 (helicase with zinc finger 2, transcriptional coactivator)
- G3bp1 (G3BP stress granule assembly factor 1)
- Tdrd9 (tudor domain containing 9)
- Ddx49 (DEAD box helicase 49)
- Ddx23 (DEAD box helicase 23)
- Ddx25 (DEAD box helicase 25)
- Ddx17 (DEAD box helicase 17)
- Helz (helicase with zinc finger domain)
- Ddx50 (DExD box helicase 50)
- Ddx46 (DEAD box helicase 46)
- Ddx28 (DEAD box helicase 28)
- Ddx27 (DEAD box helicase 27)
- Ddx5 (DEAD box helicase 5)
- Ddx21 (DExD box helicase 21)
- Pif1 (PIF1 5'-to-3' DNA helicase)
- Dhx9 (DExH-box helicase 9)
